replication fork protection complex
Bos taurus, Gene Ontology annotations

A heterotrimeric replication-pausing complex conserved in eukaryotes and associated with the replication fork; the complex stabilizes stalled replication forks and is thought to be involved in coordinating leading- and lagging-strand synthesis and in replication checkpoint signaling. Required for maximal fork speed both in vivo and in vitro.

Identifier: GO:0031298
Synonyms: fork pausing complex; FPC
Parent terms: is a nuclear protein-containing complex; part of nuclear replication fork
Aspect: cellular component
Evidence codes: IBA biological aspect of ancestor; IEA electronic annotation

Genes annotated directly (2):
- TIMELESS (timeless circadian regulator): part of, IBA; IEA
- TIPIN (TIMELESS interacting protein): part of, IBA
